Organism: Mus musculus
Source: Gene Ontology annotations
Aspect: molecular function
Evidence codes: IDA direct assay; IEA electronic annotation; ISO sequence orthology

Genes annotated directly (1):
- Cygb (cytoglobin): enables, IDA PMID:33334890; ISO; IEA

GO term: nitric oxide dioxygenase activity, heme protein as donor
Catalysis of the reaction: Fe(II)-heme b-[protein] + nitric oxide + O2 = Fe(III)-heme b-[protein] + nitrate.
Identifier: GO:0141118
Parent terms: is a oxidoreductase activity, acting on a heme group of donors
